Organism: Homo sapiens
Source: HGNC gene groups

Members (5):
GON7, LAGE3, OSGEP, TP53RK, TPRKB

Gene group: KEOPS complex
References: PMID:22912744.
Identifier: HGNC group 1313
